# retinoic acid metabolic process

Organism: Homo sapiens
Source: Harmonizome dataset GO Biological Process Annotations 2025
Set type: biological process
Association: gene-biological process associations from curated gene annotations
Measurement: association by literature curation

The chemical reactions and pathways involving retinoic acid, one of the three components that makes up vitamin A. (Gene Ontology, GO_0042573)

Genes (26):
ADH1A, ADH1B, ADH1C, ADH6, ADH7, ALDH1A2, ALDH1A3, ALDH8A1, BCO2, CYP26A1, CYP26B1, CYP26C1, CYP27C1, CYP2C18, CYP2C8, CYP2S1, CYP2W1, CYP3A4, CYP3A5, CYP3A7-CYP3A51P, SCPEP1, UGT1A1, UGT1A3, UGT1A7, UGT1A8,
UGT1A9

Link: http://amigo.geneontology.org/amigo/term/GO:0042573
